negative regulation of prolactin secretion (GO:1902721)
Mus musculus, miEAA, GO Annotations indirect mature

microRNAs (3):
mmu-miR-124-3p, mmu-miR-1a-3p, mmu-miR-324-3p
